Organism: Drosophila melanogaster
Source: Gene Ontology annotations
Aspect: biological process
Evidence codes: IDA direct assay; IMP mutant phenotype

Genes annotated directly (2):
- UGP (UDP-glucose pyrophosphorylase): involved in, IDA PMID:22132858
- Gale (UDP-galactose 4'-epimerase): involved in, IMP PMID:20519568; IMP PMID:22654673

GO term: UDP-alpha-D-glucose biosynthetic process
The chemical reactions and pathways resulting in the formation of UDP-alpha-D-glucose, a substance composed of alpha-D-glucose in glycosidic linkage with uridine diphosphate.
Identifier: GO:0120530
Synonyms: UDP-D-glucose biosynthesis; UDP-D-glucose biosynthetic process; UDP-glucose biosynthesis; uridine diphosphate glucose biosynthesis; uridine diphosphate glucose biosynthetic process
Parent terms: is a UDP-alpha-D-glucose metabolic process; is a nucleotide-sugar biosynthetic process
